# nucleolus organizer region

Organism: Arabidopsis thaliana
Source: Gene Ontology annotations
Aspect: cellular component
Evidence codes: IDA direct assay

A region of a chromosome where nucleoli form during interphase, and where genes encoding the largest rRNA precursor transcript are tandemly arrayed.

Genes annotated directly (2):
- MBD6 (methyl-CPG-binding domain 6): located in, IDA PMID:19061642
- AT4G02720 (Ras-induced vulval development antagonist protein): located in, IDA PMID:26139346

Identifier: GO:0005731
Synonyms: NOR; nucleolus organiser region
Parent terms: is a nucleolar chromatin
